Organism: Pseudomonas aeruginosa PAO1
Source: Gene Ontology annotations
Aspect: molecular function
Evidence codes: IEA electronic annotation

Genes annotated directly (1):
- aprI: enables, IEA

GO term: metalloendopeptidase inhibitor activity
Binds to and stops, prevents or reduces the activity of metalloendopeptidases, enzymes that catalyze the hydrolysis of nonterminal peptide bonds in a polypeptide chain and contain a chelated metal ion at their active sites which is essential to their catalytic activity.
Identifier: GO:0008191
Parent terms: is a endopeptidase inhibitor activity
